# MP_SMALL_ADENOHYPOPHYSIS

Organism: Mus musculus
Source: MSigDB 2026.2.Mm, Mammalian Phenotype Ontology

reduced size of the anterior part of the pituitary that secretes a variety of hormones

Members (18):
B4galt1 Cdk4 Egr1 Gh Gsx1 Hesx1 Hmx3 Lhx3 Lhx4 Npc1 Pitx2 Pou1f1 Prop1 Scg5 Serp1 Six1 Slc6a3 Sox2

Exact source: MP:0008321
